TSEN54 (Homo sapiens): relations recorded in curated interaction databases

TSEN54 interacts with AMMECR1 (IntAct/BioGRID) [PMID 26186194, 28514442, 33961781]; BRCA1 (BioGRID) [PMID 22990118]; CCDC57 (IntAct/BioGRID) [PMID 32296183]; CCT2 (HPRD) [PMID 15109492]; CLP1 (IntAct/BioGRID) [PMID 15109492, 32296183, 33961781]; CSNK2B (IntAct/BioGRID) [PMID 21900206]; CUL3 (BioGRID) [PMID 35563538]; GOLGA6L9 (IntAct/BioGRID) [PMID 32296183]; HEXIM1 (HPRD) [PMID 15109492]; IRF4 (IntAct/BioGRID) [PMID 32296183]; KPNA5 (IntAct/BioGRID) [PMID 32296183]; KRT31 (IntAct/BioGRID) [PMID 32296183]; LHX3 (IntAct/BioGRID) [PMID 32296183]; LHX4 (IntAct/BioGRID) [PMID 32296183]; LMO2 (IntAct/BioGRID) [PMID 32296183]; MCPH1 (BioGRID) [PMID 29150431]; MOV10 (BioGRID) [PMID 22658674]; MRPL38 (IntAct/BioGRID) [PMID 32296183]; NAA10 (IntAct/BioGRID) [PMID 32296183]; NCKIPSD (IntAct/BioGRID) [PMID 32296183]; NFKBID (IntAct/BioGRID) [PMID 32296183]; NXF1 (BioGRID) [PMID 22658674]; PARP2 (HPRD) [PMID 15109492]; PRR3 (BioGRID) [PMID 33961781]; RINT1 (IntAct/BioGRID) [PMID 32296183].
TSEN54 interacts with SNX21 (BioGRID) [PMID 33961781]; TRIM23 (IntAct/BioGRID) [PMID 32296183]; TRIML2 (IntAct/BioGRID) [PMID 32296183]; TSEN15 (IntAct/BioGRID/HPRD) [PMID 15109492, 28514442, 33961781]; TSEN2 (IntAct/BioGRID) [PMID 15109492, 25416956, 28514442, 32296183, 33961781]; TSEN34 (BioGRID) [PMID 15109492]; ZMYND12 (IntAct/BioGRID) [PMID 32296183]; ZNRF1 (BioGRID) [PMID 26186194].
TSEN54 is in a complex with CLP1 (IntAct/CORUM) [PMID 14681455, 15109492, 17495927, 24766809, 34584079]; TSEN15 (IntAct/CORUM) [PMID 14681455, 15109492, 17495927, 24766809, 34584079]; TSEN2 (IntAct/CORUM) [PMID 14681455, 15109492, 17495927, 24766809, 34584079]; TSEN34 (IntAct/CORUM) [PMID 14681455, 15109492, 17495927, 24766809, 34584079].